# 2022-09-11 00:00:00

Organism: Homo sapiens
Source: miEAA, miRTarBase mature

microRNAs (5):
hsa-miR-101-3p, hsa-miR-155-5p, hsa-miR-17-5p, hsa-miR-186-5p, hsa-miR-222-3p
